neurodevelopmental disorder with gait disturbance, dysmorphic facies, and behavioral abnormalities, X-linked
Homo sapiens, GenCC gene-disease validity submissions

Identifier: MONDO:0859085

Genes (1):
- TCEAL1 (transcription elongation factor A like 1): moderate (x-linked, Ambry Genetics); strong (x-linked, Labcorp Genetics (formerly Invitae)) PMID:27506666 PMID:36368327; strong (x-linked, PanelApp Australia) PMID:36368327; moderate (x-linked, G2P) PMID:36368327 PMID:38200082
